Zbtb9
Mus musculus, miEAA, miRTarBase mature

microRNAs (9):
mmu-miR-149-5p, mmu-miR-1936, mmu-miR-26a-5p, mmu-miR-26b-5p, mmu-miR-3110-5p, mmu-miR-3471, mmu-miR-3473c, mmu-miR-425-5p, mmu-miR-5125
